TUBA1C
Homo sapiens, Harmonizome dataset Pathway Commons Protein-Protein Interactions

tubulin, alpha 1c.  (NCBI Entrez Gene Database, 84790)

Link: http://www.ncbi.nlm.nih.gov/gene/84790
Set type: interacting protein
Association: protein-protein associations from low-throughput or high-throughput protein-protein interaction data
Measurement: association by data aggregation

Genes (2228):
DYNC1LI2, CPNE1, PARVB, PDIA4, MARCKS, TGM1, DDX1, HUWE1, YAE1, CBS, ATG7, FER, YTHDF2, SEC23B, ACLY, ZNF207, TECR, UBL4A, SPTBN1, RPS8, AZI2, ELP1, DNAJB12, RANBP9, DDX42,
DHRS2, ZC3HC1, RANGAP1, TNRC6C, CIZ1, IQGAP3, PKP1, GTF2I, WDR18, SF3B2, XRCC5, SRPX, TTI1, THRAP3, SNRPD3, TMPO, EPHA3, WDFY3, SNRNP27, UACA, TFPI, HNRNPUL1, RBM15, H2AJ, GUCY2F,
RAD23B, SERBP1, RANBP2, PSMC5, PPM1B, PSMC6, MAPK8, H3C2, RPA1, DLAT, MED24, SKP1, FBL, NF1, H1-0, RAN, WRNIP1, RPL19, CEP55, FLCN, SPRR1B, ZMAT5, KRT7, SMARCE1, TMED9,
SF3B3, TCOF1, TAGLN2, IQGAP2, ACOX1, STK33, PHKA2, SRSF3, HSPB1, MCCC1, LMNA, NUF2, POM121, ACTB, GTPBP4, PKM, USP24, VAMP2, PLRG1, DSC2, AMOTL1, DGKH, EIF3F, CWC15, SETX,
SPTLC2, TUBB2A, HIKESHI, SRSF1, RASSF5, HSPA1L, TFB2M, MARK2, NFKB2, PURA, DTD1, KMT5C, MAP1LC3A, HSD17B12, IRF3, PPAN, SCAMP3, RBM4, LRRC59, NQO2, PDLIM7, COA6, H2BC9, FERMT1, PGD,
CCDC59, PFKFB3, ERCC6L, CACYBP, GPRC5A, CCT6A, ARGLU1, ATP5F1B, PRDX3, ACSL1, MTHFD1L, HSD17B4, ARHGEF12, COPRS, PRMT5, PRKAA1, SUPV3L1, DCPH1, ENO2, CLINT1, SQSTM1, INPP4B, H2AC13, FAU, AP1B1,
MAP3K11, PLCB3, SET, PSMB6, COX5B, TIMM44, FLNB, LRRK2, CCDC124, PGAM1, EDC4, MYCBP2, ACTN4, LTV1, DSP, MTHFD2, CDK3, SDC3, PRKACA, PIK3R1, DSG4, PRMT1, ACTA1, RAB11FIP5, PDIA3,
ACTA2, ESS2, GNAI1, ESYT2, PRPF31, CKM, ITGB4, SPIN1, EXOSC2, IPO9, DCTN2, SRPK2, EMD, NUP50, ABCD3, TRIM33, CUL3, H3-4, MAZ, EIPR1, PICALM, EIF3G, NDUFS1, NDC80, MSR1,
DDX27, OCRL, H3-3A, EGFR, CAMKK2, POTEKP, RPL35A, RBM28, U2AF1, CHD1L, FH, SRSF6, UPF1, ANK2, GCN1, XPOT, SKA3, RRBP1, HNRNPA2B1, NOP58, SUPT16H, RPL17, RGS3, SERPINB4, DDX3Y,
TBC1D2B, RAP2C, PPP2R5A, STK38L, PDXK, FANCI, UBE2V1, CLIC1, SNX12, YES1, DOCK7, YWHAG, NXF1, TUBA4A, HSPD1, RPL23A, DOK1, CARM1, LUC7L, TUBB4A, RPL8, TBC1D15, EIF2B3, CPS1, ANAPC2,
GDI2, HNRNPK, TTN, HSPA7, PTBP1, ANXA7, SACS, PPP2CA, SHMT2, KIF21A, HNRNPCL1, DNAJC9, HLA-C, POLR3D, CSTA, ALDH2, RDH11, EEF1A2, PDHB, DNAJC13, AKAP8L, FERMT2, STT3A, RPTN, ANXA4,
CASP8, FLII, IDS, CCAR1, BAG4, PPM1A, EIF2AK4, GULP1, PSMB7, FLG, STAU1, FASN, S100A8, DRC4, AHSA1, SUMO4, VPS37B, CBX3, XRN2, CLPX, NKRF, HSP90AA1, POTEI, NUDT3, CALCOCO2,
PHB2, NPM1, EIF2S1, MCCC2, ACOT9, VTN, POLR2B, WBP4, SEC16A, PPIA, DHCR7, EEF1A1P5, CERS1, TWF2, KYNU, GPI, HMGB1, MVB12A, GOLGA2, CPSF7, POLD1, PTPN11, KRT6A, TUBA8, ARHGAP32,
EPDR1, GNL3L, RPL6, RABAC1, LOX, BACH1, TUBB4B, TOMM22, WDR1, IARS1, S100A9, COPA, INTS6, PSMD6, SRSF4, RPL13AP3, PDCD7, TIMMDC1, ALG1, CAB39, SEH1L, HEBP2, HSPA12A, GART, OPA1,
SNRPF, GMPPA, SAFB, VMA21, USO1, KPNA2, HNF4A, H2AZ2, CBX5, RCC2, PCP4, PRKAR2A, STK38, PGRMC2, ACTBL2, HNRNPH2, RPL27, TMEM214, CUL4B, LRWD1, RPS21, SCRIB, POLR1F, HAX1, ENAH,
LDHA, RAB7A, CDKN2B, CUL4A, BYSL, USP7, KRT35, FAM91A1, RBMXL2, CALM1, GTF3C6, AGO2, CSNK2A1, CTSD, RPL10A, PKLR, ZBTB7C, MYH7, ATP5MK, ESF1, DNAJC10, PRKDC, ZRANB2, SYNE1, GAK,
HIC2, RAB10, SHROOM3, FBXO2, KRT85, G6PD, MYL6, UBN1, MATR3, SAFB2, NELFA, CNOT3, PIK3CA, CS, MPHOSPH10, USP54, XPO1, FDFT1, RPL7L1, CDK9, PTOV1, KLHDC2, NDUFS3, EPHX1, MAGED1,
PHLDB2, SPAG5, CEP290, SLC25A33, PRKN, WEE1, TNIK, PPP2R5D, RPS15A, ATP1B3, DNAAF4, C18orf32, ATAD3A, DYNC1LI1, ARL1, PTK2B, PCNA, CLCC1, KRT13, SRSF2, PHGDH, AIFM1, KBTBD6, UBD, MYL6B,
CCNT1, RPL36A, MYH14, LETM2, AP3D1, ROCK1, UGDH, PGAM5, ANAPC1, KLHL7, TNKS, MED9, PUS1, NRG1, ATP6V1G2, CEP72, KHDRBS1, SLC16A1, TSR2, PPFIA1, NUDT1, HLA-B, RPL34, RPS28, POLR2E,
KCNAB1, QPCT, VPS28, RER1, ERH, EXOSC1, TUBB8, ASAH1, WDR62, SART1, STXBP1, EIF3C, ECH1, RPS14, BCL2L2-PABPN1, SMARCB1, RPL3, RCOR1, MAP3K7, CD81, DLD, GLO1, ELF2, IQSEC1, PSTPIP2,
RPS2, TMC1, TRIM28, ECPAS, CLNS1A, DHRS7B, U2AF2, PIGK, EIF6, PLEC, MYL12B, CCNC, KPNA3, BMP2K, GFAP, MTX1, DRG1, TUBB, PRDX6, STXBP5, NIF3L1, CANX, TRIP13, COL1A1, DDX47,
TUBB6, EIF4B, SMC2, BPNT1, CLN6, RPL30, DDX19B, NSUN2, KHSRP, TNK1, NUP188, SNAPC4, TWF1, CALU, FAR1, TMEM161A, NACA, SPG7, PPP3CB, CDK6, TUBB2B, RAB6A, YKT6, DAP3, STIP1,
YIPF1, RACK1, EPPK1, CHMP2A, KRT14, BRD2, AGO1, NF2, GNB3, SNRPE, KIF11, NUDT16L1, SERPINH1, USP26, EIF2S3, H1-6, CRKL, LGMN, EIF5A, STAT2, CDSN, RBM7, MYH10, IGF2BP2, LRPPRC,
STK10, SERPINB2, SND1, SRP19, RAVER1, SRRM1, MLF2, PUM1, YWHAH, TMED10, SMU1, ARHGEF1, KRT3, CNOT10, PPP6R3, LAS1L, GSK3A, LRRC40, PHB1, MAP7D1, RPS17, RAB8B, KIF2C, LMO7, RPS4X,
G3BP2, CHEK1, RBM22, DBR1, RAB8A, KRT76, TJP1, TMEM33, PRDX2, CYP4Z2P, LMBR1, SLIRP, DSTN, RAB2A, HOXC8, EIF4A2, PIKFYVE, PTGES2, BCAS2, DIAPH1, H2BC12L, SREK1, CCT2, CUL9, MPRIP,
MOV10, ATP5MG, BRD4, ATG4B, HP1BP3, DARS1, P4HB, APOBEC3B, SPATS2L, TLN1, CDC20, ABT1, RTCB, JUP, DPM1, WDR48, ELAVL1, RPL29, FRMD5, CTBP2, ACTR2, EML4, TRIP11, GUK1, LRRC1,
MTAP, ATP5PB, SEC23A, RNF17, HDHD5, CCDC85C, YWHAE, PRPF4, PSIP1, INTS8, PIM1, TMOD3, FSCN1, ABCF3, GGH, DPF2, RPS11, WDR33, RAB11A, SLC5A3, RBM3, CBL, NPEPPS, GOLGB1, H1-3,
NELFCD, ARL8B, RPL18A, UBE2L3, TRAP1, NLRX1, HBA2, COPS5, VSIG8, NEK9, IGF2BP3, NOC3L, ILF2, ERAL1, RPS6KA6, CCT4, STK4, GANAB, TRIM25, ASNS, S100A2, LRRC47, HTR7, PRPF6, ZC3HAV1,
TPM1, TM9SF4, PCBD1, VAC14, ANXA2, ARFIP1, SLC25A4, LAGE3, TANK, EEF1G, RBM4B, CKAP5, SH3BGRL2, KRT15, ALDOA, ACTN1, DBN1, RPL11, H1-2, CYP2C8, PSMD12, MPP2, GTPBP10, YBEY, EIF2B1,
ASF1A, PSMD4, GEMIN2, HSPA1B, ARRB2, MED23, NUDT21, HOXA9, LYZ, BSG, DHX36, CAMK2G, TARS2, GAPDHS, MAD2L1, TUBA1B, PRPF8, KPNB1, TSN, SDF2L1, ATP1A3, RPS23, DDX39B, KRT33B, AFG3L2,
SLC25A22, DNAJB11, PSMD11, CELF2, CUL1, AFG2A, API5, COL8A1, PEBP1, AP3B2, SNX3, AGL, MAT2A, TUBB3, OTUB1, NCOR1, NUCLEOLIN, CDKN2A, NAA10, ACACA, PRKAB1, DOCK8, ETFA, EXOC1, NSF,
LEMD2, CSTF1, XPO5, BEND5, UBR5, RNPS1, H3-5, EWSR1, FYCO1, HSP90AA2P, LAMB2, SRP54, PCK2, ZYX, GNAS, BAZ1A, MTA3, EIF3L, HSP90AB1, ARHGEF6, CSTF3, PFN2, IQGAP1, STAG2, TMED2,
KRT75, RPLP2, MAGEE2, AGPS, SRSF11, CAMSAP3, RPSA, HSPA4, POLR3C, KCNH2, DARS2, TXN, NSUN5, PRPF39, NCLN, UBE3C, SIRT7, UNC80, NME4, ALDH9A1, MKI67, IMPDH2, KRT5, TF, COXFA4,
RPN2, KRT6B, FUBP1, CNGA3, UBE2S, GEMIN5, STRAP, TEX10, TOR1AIP1, SYK, GRPEL1, LARS1, DNAJC7, UTRN, CDC16, CTBP1, SLC25A10, HSDL2, CIP2A, ERC2, ATAD3B, CALB1, PAIP2, DHX8, DDX54,
PRCC, EPRS1, RPL4, HEATR1, PDPK1, HMGB2, GSTP1, STBD1, CLTCL1, AZGP1, PGK1, ARPC5, POP5, NUP88, EIF3D, RPS12, NUP210, EIF4G1, GSTM1, CBR3, ACTL6A, DNAJA3, ANAPC7, MVP, RASSF1,
CDK7, CHTOP, CDC5L, DHX29, RTRAF, RPL24, RFX1, RPS26, WDR45B, BZW1, PSMA3, CENPF, SLC1A5, H1-1, TUT4, RTN4, EXOSC3, ARF1, PPIL1, ATIC, ZC3H4, UPF2, RPF2, OAT, EIF4A3,
LANCL1, BRD8, C10orf90, VDAC2, ATP5F1A, RPS16, NOP9, PSMC1, COA5, AIMP1, LRRC15, CFL1, CLPP, OXSR1, PSMA4, VPS45, GTF3C2, YTHDC2, LYPLAL1, NAP1L4, NUP153, CDK4, ADRM1, RNF32-DT, SCAF8,
POLRMT, EEF1B2, UBA5, ANXA1, CLPB, PPT1, DNAJB1, NOMO1, MCM5, IMMT, DOCK5, IPO7, PAICS, EIF3A, EEA1, MTA1, CTNND1, NUP155, RPS19BP1, SCYL2, KLF16, RFC3, EIF4E, SNRPA, TNPO1,
MYH13, INA, DES, RPP30, SMARCC1, NIBAN2, ITGA11, MAP1LC3B, NBR1, RRP12, ANP32A, MAPK1, DLST, CPLX1, SNRPC, KPNA1, SRPRA, AMPD1, GEMIN4, SLK, PFN1, LRP4, SEC24C, HSPA8, YWHAB,
HSPA4L, PSMB5, PRH2, WDR41, CNDP2, KEAP1, RPL7A, PSMC3, HNRNPUL2, MGME1, PRPF38B, PLOD3, DIDO1, HSPH1, ATR, SSUH2, SIK2, NAP1L1, RANBP6, RPL12, EIF3E, HKDC1, OSBPL8, RBM39, MZT2B,
NUP214, NELFB, RPL36AL, LENG9, ATG4A, TTBK2, SAG, MED14, POLR1G, PABPC4, SHC1, PPA1, PPP6C, HACD3, SSBP1, TJP2, AP1G1, HNRNPH1, ACAA1, MBD3, CEP250, LSM14A, GPC4, HAT1, ALDOC,
DDX20, RNF130, SRP72, PCCA, MICOS13, SFN, RPLP1, TSLIG3A, KNDC1, PFDN2, LLGL1, TUBA3C, TCP1, HPRT1, ANKAR, PDE4D, GDPD1, SPRR2E, H1-10, CAVIN1, RNH1, PPP2R5C, RUVBL2, HEXIM2, SNRNP40,
OXCT1, IGHG2, ARHGAP21, VARS2, EEF1D, MET, FANCD2, BOLA2, SYN2, RFX5, SACK1H, TUBGCP4, RPS9, MED4, MTA2, MED30, KRT24, NCBP1, IPO8, DPYSL2, CHD4, PPP1CA, SLC25A13, NUCB2, HERC2,
LDHAL6A, EIF4H, KRT17, PRKCZ, H2AC19, PRKCI, TXNRD1, PABPC1, GSN, MFAP4, GAR1, BCAP31, KRT6C, MDH1, DDX21, DHX9, CNTNAP2, AHCY, POFUT2, RARS1, KRT1, ACAD11, RPL37A, FAM234B, RPL22,
TAF5L, NUMA1, EPB41L3, MRPS14, ARHGEF11, ARPC5L, GLUD1, SF3B4, DDX3X, RPS27L, MRPS11, MAP1B, ZNF768, PCMT1, KANSL1, CIRBP, KRT19, ANXA11, MYOCD, IGF2BP1, ATP2B4, MAGED2, ABL1, FHOD1, HLTF,
TFG, DDX5, RIN2, PSMC2, DUS3L, FLOT1, NRCAM, SUMO2, RPS3, STAT3, NSDHL, PRPF19, ACAT1, SNRNP70, TRMT2A, NOM1, SLC25A11, AURKA, TUBA4B, IMP3, CDK2, ARRB1, RPS6, KRT16, PRKAG1,
BEND4, TRIM45, RPL32, PSMA1, DHRS7, SARS1, RXRB, ZCCHC8, PABPN1, NIP7, MDM2, MTPN, SF3B5, CAND1, ZNFX1, YWHAQ, PAFAH1B1, RBM14, POTEF, HNRNPM, SRP14, NUDC, CCNB1, LSM2, XPNPEP3,
DDX41, SMARCD1, PARP1, RNMT, SRSF10, S100A11, SF3A3, PTCH2, IGKV1-5, IER3IP1, RPL28, PRPF3, BACH2, TBK1, SPTAN1, QARS, SRSF5, RBBP6, ROCK2, PLA1A, NOLC1, SRSF7, PAK4, WDR77, CTPS1,
THBS1, MSX1, ACOT8, UBE3B, LRP1B, PDCD6IP, H2AC7, SERPINB12, SERPINA12, TIAL1, BCL7C, SNX2, UBE2K, SURF4, FLYWCH1, FBXO22, POTEE, SLC25A21, DYNLL1, GABARAPL1, ALDH1B1, FKBP8, GCDH, EHD4, SPEN,
SLC3A2, CUL5, IQCB1, SRRT, CSN2, FOXK1, POLR1B, EIF5A2, MED13L, NSMAF, KYAT3, TPR, CYP51A1, HM13, SCFD1, MCM7, EIF2AK2, ZNF676, NUP107, TAB1, RPL21, H4C6, CALML5, VPS35, COMT,
TSLIG3B, RPA2, PSMD1, PEA15, PIP4K2A, HIRA, PYGB, KRT31, AP2A1, AKAP8, VPS33A, ANP32B, DSC1, SDHA, MAP7, SNRPA1, PSMA7, SRSF9, SAMHD1, SACM1L, HNRNPH3, MACC1, TOX4, DGKE, THOC6,
MSH6, KCTD9, HMGB3, NDUFS2, IGHM, RPL36, H2AC14, NEDD4, MED16, TUBGCP3, CAPZA2, TRPV4, RPL26L1, FTSJ3, PRKAG2, HDAC6, CHD8, WDR26, MRPL16, MTREX, GNL3, LYAR, MAPRE1, ACTC1, EIF5B,
CKMT1A, CLTA, AP3B1, ARHGAP17, CDKN2AIP, SPOP, RBM34, GDI1, NUP93, ANGPT2, MED20, TRAFD1, FASTKD2, RPL14, H2BC11, ULK3, YME1L1, DSG1, POLR3A, DHX38, KRT8, ERP44, SPTLC1, KRT9, MAP1S,
USP10, SMN2, NFKB1, KLHL12, RPL5, PCP4L1, H2BC5, PFKP, CYB5R4, CTNNA1, HEXIM1, SEC31A, QDPR, NCAPH, POP1, EEF2, ATP6AP1, DCUN1D1, TMEM109, DLG5, TSGA10, PKN2, KDM1A, PSMA6, PSMB2,
MARS1, LPCAT2, RFC4, DYNLL2, ENO3, GABARAPL2, NYNRIN, CAPN1, ORC2, RPS10, ARHGAP1, GM2A, PRKCD, RRP1, HMMR, SPRR2D, AP2B1, DNM1L, TP53BP1, UBC, IRGQ, KIF5B, ABAT, SMARCC2, PCCB,
RAI14, STUB1, PPP2R5E, CPSF6, BRD7, CSNK2B, DST, ORC3, DKC1, ACO2, B3GNT1, KRT82, KPNA5, SSRP1, CDC73, PYGL, TRAF6, ANLN, TRUB1, RSL1D1, TOP1, SMC3, ACSL3, RPS6KA1, MED25,
ATG3, HDLBP, MAPK14, LGALS3BP, ERCC1, KPNA6, NOP10, MAP2K4, DUT, RFC2, CPNE8, VPS51, TMEM160, MYO5C, HSPA6, ST13P4, KNL1, APMAP, CENPE, CLPTM1, SF3A1, TEFM, TOPBP1, SNRNP200, TSR1,
RPL15, UBXN6, NIPSNAP2, RPL18, SEPTIN9, ASH2L, RAD50, ZNF638, SENP3, EXOC7, GMDS, AFDN, NAT10, FAM120A, RPRD1A, MRPS12, NEFM, KRT4, IDH1, SCCPDH, FLNC, GRB2, SERPINB3, PPP3R1, ZBTB4,
SYNCRIP, CEPT1, PRKCA, ECT2, TUFM, HADHB, DNM1, DDAH1, RPS25, EBNA1BP2, CLTC, ZC3H15, STK24, GTF3C1, DGKZ, ZNF510, MED12L, SMARCAD1, DNAJA4, MAP4K4, RPL7, PTBP3, COPE, CORO1C, RAB3GAP2,
STRBP, SNRPG, TFAM, NDUFA8, MACF1, RPL10, IKBKG, RAB14, BCLAF1, LEO1, TRA2A, CRISPLD2, KIF3A, GLA, HMGCS2, HYOU1, PPP2R2B, GPKOW, CSE1L, HBS1L, SRP68, KIF26A, COPG2, TUBA1A, EIF3H,
MTDH, THOC2, HNRNPR, MRE11, VPS54, LUC7L2, PPL, DDX6, YEATS4, USP39, TBL1XR1, PPM1D, FBXO6, HELLS, H2BC15, PFKM, DDX39A, PSPC1, HSP90AB2P, ATP6V1B2, DDX28, CDC37, KRT71, ARID1A, SVOPL,
DECR1, GAPDH, BAG2, SSR3, DPY30, HS2ST1, MED8, RPS29, SERPINE1, NME2, TUBG1, ATXN10, SPATA24, DDR1, MARK1, FAF2, C8orf33, TNK2, GRB10, CAT, HEY1, MAG, NEK1, HAUS7, H2AC21,
PWP1, SNRPD1, KRT2, ACAD9, ARG1, SPATA7, EIF2D, FEN1, MAN1B1, PSMB3, DAGLB, EIF4A1, ASPH, RACGAP1, KRT78, MON2, LZTR1, PEG3, RBM12B, IGHG1, PKN1, RALY, CNOT1, NME1, RBBP4,
ARR3, BID, H2BC12, DNM2, EHD1, SLC25A1, EIF4G2, ALYREF, MAP1A, MCM6, DDX46, HSP90B1, AGK, SLC7A5, CALD1, CHLSN, SGPL1, FTO, FARP1, H2BC14, DDX17, DEPDC7, MRPS27, RO60, DDX19A,
CTTN, DDX18, RPL31, SIK3, MYL3, RAB5C, CPAP, GTF3C4, GYG1, UBAP2L, LIN7A, PDIA6, DYRK2, H2BC7, BRIX1, INTS3, ATP5F1C, MELK, C1orf35, RPL23, HEBP1, DDX4, TUT1, KHNYN, PACS1,
INTS1, CAD, RBM45, KRT10, CCT3, MYO15B, POLR3E, MYO9A, PTPN1, ABCF1, MED29, CLASP1, NKTR, NARS1, SERPINB13, NUAK1, KDELR2, NOC4L, PPP1R10, HSD17B10, MED15, CLTB, TNFAIP2, H2AX, PSMA5,
DGAT2L7P, ARFGEF1, ATP1A2, LIMA1, RAB1B, MAD1L1, PSMB1, SARNP, SRPRB, PRKAR1A, EXOC5, SNW1, CYB5R3, CCT5, U2SURP, SPRR1A, RBM17, ALDH3A2, NUP205, RBBP7, RNPC3, SPRR2B, DDX55, PNN, CKAP4,
DOK7, PTBP2, KTN1, AGO3, SUGT1, FAF1, HIGD1A, SIN3A, EZR, MVB12B, TRIM41, KRT73, ANAPC10, APLP1, SFPQ, TKT, SNAP29, H2BC13, BET1, DGKG, MAP7D2, POLR2A, EFTUD2, SNRPB2, ZNF516,
MYO1B, SMC4, AURKB, CAPRIN1, ANXA6, PIK3R3, FIS1, GOT1, PIK3C2A, AIMP2, HECTD1, MARK3, PCBP1, GEMIN6, CPSF3, TIMM23, CHAF1A, TUBB1, RPS6KA4, CCT7, HSPA2, HNRNPD, CPA1, YWHAZ, PEF1,
PCNT, LETM1, UMPS, PSMD3, S1PR5, TIMM50, ENO1, SCO2, CALR, CAPNS1, EMG1, HBD, DMD, SPAG17, MAIP1, TRMT112, NCAPD2, SEC24A, H2AC6, SACK1D, TANC2, RAB5B, GARS1, NCOA7, CGGBP1,
RAB23, AARS1, SDF4, UBE2N, SEC61A1, GUF1, PSMB4, USP9X, SMARCA4, CNP, GSK3B, ACTG1, BUB3, VCL, ETV6, SEC61B, TFCP2, FNIP1, MED12, PABPC3, KLB, LUC7L3, CTSA, RUVBL1, MCM2,
EIF2B4, S100A7, PTMA, ALB, SPIN3, PPP1CC, NBN, ACSL4, SRPK1, RAB35, MMRN1, SUCLA2, RPL27A, MYH9, WDR11, AHNAK, RPL26, MIF, RCBTB1, RAB3C, SSR1, F7, ANKRD18A, GOLGA4, EIF2B5,
PRKAB2, NHERF1, DNAJA1, STT3B, AAK1, CSNK2A2, EXOSC9, PLS3, SLC25A5, ME2, UBE4B, HDAC2, CNN3, RPS24, IKBKB, KRT77, CPSF1, MAP3K1, HNRNPF, PRXL2A, TRMT61A, PSMD2, TENM3, MRPS22, EXOSC4,
LPCAT1, PYCR2, FIP1L1, BAG5, WNK4, ATP5MF, RPS5, ZC3HAV1L, MSH2, MCM3, ATP6AP2, PGAM2, DDB1, TMA7, BSN, POLR2H, LARP1, PLK1, LRP11, CKB, CHCHD1, AP2A2, TERF2, SPR, EIF3I,
HNRNPA0, PFKL, MOB1A, TBCD, POLR1A, NIPSNAP1, ADAR, SMC1A, VPS36, BUB1B, IPO5, RPS7, HDAC1, ACADM, STK3, TAF15, FXR1, OFD1, SSB, UBA52, RFC5, ACTR1A, KRT18, CSTB, WDR6,
SPRR2G, RAE1, OCIAD2, NEDD1, RPL13, CHUK, FN1, CAMK2D, RPS4Y1, NMT1, FLG2, H2BC18, NHS, GTF3C5, CDC42, PUS7, YLPM1, TP63, GPS2, SYMPK, EIF3B, TRRAP, ILF3, SHMT1, GTF3C3,
PELO, AP2M1, COPS6, SLC25A3, VPS53, SLC2A1, S100A16, NEFH, HIRIP3, HNRNPA1, PIK3R2, RBFOX2, ADNP, H2BC21, RBM10, ATP2A2, TMX1, XRCC6, RHBDD2, HOXB9, TP53, RAC3, PI4KA, MSANTD4, ETF1,
H2AC25, TPX2, MDH2, IRS4, ATP5PO, RCC1, CDC42EP1, IFIH1, RAB4A, SFI1, MED27, NUP98, BUB1, TPM4, LENG1, VCP, SRP9, TSG101, PAK5, H3C15, DTYMK, EPS8L2, RAB33B, RPN1, PSME3,
MTHFD1, POLR1E, AUP1, HSPE1, EHMT1, EEF1A1, DCD, EIF4G3, EIF2B2, BTAF1, ARHGEF2, NACC1, RPL10L, HNRNPDL, CSNK1A1L, SCAF4, HNRNPC, ACTG2, UBB, DYNC2H1, PRRC2C, LTN1, RBBP5, RBM15B, H2BC17,
IKBKE, RDH13, RDX, DYNC1I2, RPL38, CHERP, AIRE, MOGS, ARCN1, RCN2, KRT27, RAB39A, PIK3CB, TPI1, PSMA2, IDH2, ARPC4, LARP4B, RIF1, DNAJA2, HSPA9, SSR4, KCTD3, RPS6KA3, G3BP1,
DDOST, NEDD8, PGM2, RPS20, CWF19L1, DNAH3, WBP2, COPG1, SEC22B, POLR1C, CDC27, HADHA, C1QBP, ZNF787, NOP2, CAPZB, MAP3K14, KIF4A, RPA3, FUS, CAMK1D, BCKDHA, DDX24, PCBP2, LMAN2,
RPS19, CAPZA1, PRPH, DHX57, HNRNPL, AGRN, SPINDOC, APOB, MYBBP1A, GPAT4, HRNR, SDHB, YBX1, SMARCA5, POLR2C, ANKFY1, HSPA5, MARK4, HIP1R, RPS3A, POF1B, ELOC, H2AC12, DYNC1H1, PUF60,
PRDX4, PSMD13, SQOR, RPS27, TUBGCP2, DHX30, PSMC4, A2M, RRS1, FOXK2, NONO, CPSF2, SF3A2, ITGA4, MAP4, DHX15, KRT80, GNPAT, RPS6KB2, TGM3, H2AC20, EXOSC10, SMCHD1, AAMP, RFC1,
PPP2R2D, GYS1, MAP2K7, SNRPD2, CDK19, MMP2, H2BC3, MLEC, STAB1, H2BC26, ATG16L1, STAT1, ATP1A1, UCHL5, PRKAA2, MED13, LIMS1, CDK5, RAD18, HNRNPLL, SF3B1, VAT1, H2AC4, MGMT, WDR5,
CUL2, RBM42, TOMM70, PEG10, NIPBL, TRMT1L, UGP2, TNPO2, FBXO3, MICU1, EIF2S2, PRP4K, GRWD1, UNC45A, VDAC1, DENND3, PIP, RPL35, PPP1R12A, POTEJ, POLDIP2, UCHL1, RAB1A, RAB15, TUBA3E,
VPS33B, ATXN2L, CAPG, MDN1, ESYT1, SLC25A6, SRI, FBXO25, MYO1C, SLC25A19, OSGEP, CCT8, CDC23, TRIM21, HTATSF1, SRRM2, SPRR2A, GABARAP, MTR, ZNF326, CSDE1, NOP56, EHHADH, LDHB, KARS1,
TIA1, GPC6, TFRC, CNOT12, LBR, SUMO1, MYH1, HNRNPA3, SNRNP35, COPB1, VPS52, RPL13A, MED17, NCOA5, COPB2, PLOD1, SEC24B, GIPC1, LGALS7B, ARFGEF2, TLN2, CDK13, RPS13, EXOC4, GRSF1,
ITPK1, GTSE1, KPNA4, PRKCSH, GMPS, MYL12A, GSDME, CDIPT, TNRC6B, PGRMC1, MYLK2, PDCD6, UBE2M, HSPBP1, HCLS1, RPS18, ISYNA1, TIMM13, DMAP1, THAP1, IK, PRC1, VIM, FKBP1A, TRMT6,
RBMX, APEX1, SUB1, PECR, RPLP0, CARD10, HNRNPU, SNRPB, EXOC2, HNRNPAB, SLC39A7, PTGES3, YBX3, DAZAP1, TARDBP, F8, DHX16, FLNA, GTPBP1, TBKBP1, MED26, SLC25A12, MYO5A, PRDX1, GATAD2A,
PARVA, HOXC9, PPP2R1A
